PMC9871434-10120 2022 1360 MOESM3 ESM.xlsx-DEA Zang 2014 PMID 25500430-UP In GC N 11
Homo sapiens, Enrichr library Rummagene signatures

Study: PMC9871434, PMID:25500430
Set type: gene sets mined from supplementary tables of open-access papers
Resource: https://rummagene.com/

Labelled up (11):
CCN1 COL1A2 COL8A1 CTHRC1 ITGBL1 KRT17 MGP RGS1 SERPINE1 THBS2 THBS4
